# endocrine gland cancer

Organism: Homo sapiens
Source: Harmonizome dataset GWASdb SNP-Disease Associations
Set type: disease
Association: gene-disease associations by manual GWAS curation
Measurement: genetic association by data aggregation from genome-wide association and other genetic association studies

An organ system cancer located_in endocrine system that is characterized by uncontrolled cellular proliferation of the hormone producing glands of the endocrine system. (Human Disease Ontology, DOID_170)

Genes (105):
FUT6, FUT2, ABO, FUT3, COL18A1, FAM3B, RASIP1, AFP, FOXE1, PPIP5K1, DBP, FUT2BP, BACH1, FUT1, RPL18, SULT2B1, B3GNT3, TAFA5, PPFIBP1, NR5A2, DAB2, DIRC3, NRG1, IL17F, MAP1A,
CA11, CHST11, TP53BP1, SBF2, BICD1, CLPTM1L, LDLRAD4, DAPK1, PRB2, DELEC1, GRID1, RNF149, LPIN2, MYO1D, BCAR1, SMTN, PRKN, DGKH, DCP1B, RNF43, CAMK4, HNF1A, PVT1, GTF2H1, CTNNA2,
PREX2, ERO1B, BTRC, WWOX, ANKRD12, CDC42BPG, SUGCT, IMPG2, SGMS1, FAM149A, SYNDIG1, RUNX2, SIM1, MGST2, ASTN2, POC1B, NXPH1, L3MBTL4, EMILIN2, AVEN, KIAA1217, HNF4G, ATP8B1, CHST3, CAB39L,
UBASH3B, TP63, EML6, TGFBR2, KCNH8, FNBP1L, SMOC1, LPAR1, CARD9, RAC2, ZNF831, APTX, TMEM213, CTIF, SMU1, PRKCA, ATP13A4, BORCS8, BAZ2B, IGSF21, SLC67A1, LGR4, IQSEC1, DSCAM, NRG3,
WHRN, ACSM1, KCNK10, LIN7C, TMOD1

Link: http://jjwanglab.org/gwasdb/gwasdb2/gwasdb2/go_trait/DOID:170
